Organism: Homo sapiens
Source: miEAA, miRPathDB GO Molecular function mature

microRNAs (1):
hsa-miR-125a-5p

microRNA set: interleukin-1 binding
